Organism: Homo sapiens
Source: Gene Ontology annotations
Aspect: biological process
Evidence codes: IEA electronic annotation; ISS sequence or structural similarity

Genes annotated directly (2):
- NOG (noggin): involved in, ISS; IEA
- PPP3CA (protein phosphatase 3 catalytic subunit alpha): involved in, ISS

Further genes annotated to more specific terms (3):
PAX2, AGTR2, RET

GO term: positive regulation of glomerulus development
Any process that increases the rate, frequency or extent of glomerulus development, the progression of the glomerulus over time from its initial formation until its mature state. The glomerulus is a capillary tuft surrounded by Bowman's capsule in nephrons of the vertebrate kidney.
Identifier: GO:0090193
Parent terms: is a positive regulation of kidney development; is a regulation of glomerulus development
Regulates: positively regulates glomerulus development
Child terms with annotated genes: positive regulation of metanephric glomerulus development (3)
